GO term: fruit development
Species: Arabidopsis thaliana
Database: Gene Ontology annotations
Description: The process whose specific outcome is the progression of the fruit over time, from its formation to the mature structure. The fruit is a reproductive body of a seed plant.
Identifier: GO:0010154
Parent terms: is a reproductive structure development; is a plant gross anatomical part developmental process
Child terms with annotated genes: fruit ripening (1); seed development (645); fruit morphogenesis (8); fruit septum development (1); fruit replum development (2); fruit valve development (2)
Aspect: biological process
Further genes annotated only to more specific terms: 645
Evidence codes: IBA biological aspect of ancestor; IGI genetic interaction; IMP mutant phenotype

Genes annotated directly (32):
- AATP1 (AAA-ATPase 1): acts upstream of or within, IMP PMID:21359673
- ACD1 (Pheophorbide a oxygenase family protein with Rieske 2Fe-2S domain-containing protein): acts upstream of or within, IMP PMID:16113212
- AFO (Plant-specific transcription factor YABBY family protein): acts upstream of or within, IMP PMID:16192305 | involved in, IBA
- AGB1 (GTP binding protein beta 1): acts upstream of or within, IMP PMID:11752377
- AGL8 (AGAMOUS-like 8): acts upstream of or within, IMP PMID:9502732
- ARF10 (auxin response factor 10): acts upstream of or within, IMP PMID:17672844
- ARF8 (auxin response factor 8): acts upstream of negative effect, IMP PMID:16829592 | involved in, IBA
- AT1G53330 (Pentatricopeptide repeat (PPR) superfamily protein): acts upstream of or within, IMP PMID:17028967
- CUL4 (cullin4): acts upstream of or within, IMP PMID:18223036
- CYP78A9 (cytochrome p450 78a9): acts upstream of or within, IMP PMID:11006330 | involved in, IGI PMID:11006330
- CYP94B3 (cytochrome P450, family 94, subfamily B, polypeptide 3): acts upstream of or within, IMP PMID:21576464
- DCAF1 (DDB1-CUL4 associated factor 1): acts upstream of or within, IMP PMID:18552200
- DOF4.4 (Dof-type zinc finger domain-containing protein): acts upstream of or within, IMP PMID:23095045
- ERH3 (P-loop containing nucleoside triphosphate hydrolases superfamily protein): acts upstream of or within, IMP PMID:11752377
- GAPC1 (glyceraldehyde-3-phosphate dehydrogenase C subunit 1): acts upstream of or within, IMP PMID:18820081
- GOA (GORDITA): acts upstream of or within, IMP PMID:20088901
- GRP2B (glycine-rich protein 2B): acts upstream of or within, IMP PMID:21282328
- IRX14 (Nucleotide-diphospho-sugar transferases superfamily protein): acts upstream of or within, IMP PMID:17944810
- MLH1 (MUTL-homologue 1): acts upstream of or within, IMP PMID:17559505
- MYA1 (myosin 1): acts upstream of or within, IGI with XIK PMID:19060218
- MYB0 (myb domain protein 0): acts upstream of or within, IMP PMID:3793867
- PMS1 (DNA mismatch repair protein): acts upstream of or within, IMP PMID:19115045
- POP2 (Pyridoxal phosphate (PLP)-dependent transferases superfamily protein): acts upstream of or within, IMP PMID:17971036
- PRL1 (pleiotropic regulatory locus 1): acts upstream of or within, IMP PMID:18223036
- RPL (POX (plant homeobox) family protein): acts upstream of or within, IMP PMID:16192305
- SPT (basic helix-loop-helix (bHLH) DNA-binding superfamily protein): acts upstream of or within, IMP PMID:18315540
- TCL1 (Homeodomain-like superfamily protein): acts upstream of or within, IMP PMID:3793867
- TRY (Homeodomain-like superfamily protein): acts upstream of or within, IMP PMID:3793867
- UBP15 (ubiquitin-specific protease 15): acts upstream of or within, IMP PMID:18485060
- XIK (myosin family protein with Dil): acts upstream of or within, IGI with MYA1 PMID:19060218
- XTH28 (xyloglucan endotransglucosylase/hydrolase 28): acts upstream of or within, IMP PMID:19139039
- YAB3 (Plant-specific transcription factor YABBY family protein): acts upstream of or within, IMP PMID:16192305 | involved in, IBA
